Dissecting cellulitis of the scalp
Homo sapiens, Enrichr library Rare Diseases AutoRIF ARCHS4 Predictions

Set type: genes associated with a disease
Resource: https://amp.pharm.mssm.edu/geneshot/

Genes (200):
ABTB2 ACOD1 ACSL1 ADORA2A AMPD3 ARHGAP10 ARHGAP31 ATF3 ATP13A3 B4GALT5 BATF2 BCL2A1 BCL3 C1QA C1QC CASP5 CCL3 CCL3L1 CCL3L3 CCR5 CCRL2 CD163 CD274 CD40 CD44
CD68 CD83 CDKN1A CDKN2B CEBPB CERS3 CH507-9B2.1 CHMP4B CLCF1 CMPK2 COXFA4L3 CREG1 CSF3 CTSB CTSL CTSZ CXCL1 CXCL2 CXCL3 CXCL8 CYP1B1 CYP27B1 DHX58 DRAM1 DSE
DSP DUSP2 DUSP5 EHD1 EHD4 EMILIN2 EMP1 EPOP ETV3 FCAMR FCGRT FFAR3 FLVCR2 FNDC3B FNIP2 FOLR2 FOSL2 FTL GADD45B GBP1 GBP2 GCH1 GM2A GNS GPR132
GPR137B GPR84 GRAMD1A GRN HELZ2 HEXB ICAM1 IER3 IFIH1 IFIT3 IFNB1 IFNGR2 IL10 IL10RA IL15RA IL1B IL1RN IL27 IL36G IL6 INSIG1 IRAK2 ISG15 ITPKC KCNN4
KMO LACTB LAMP1 LAP3 LGMN LILRB2 LILRB4 LILRB5 LITAF MAN2B1 MAP2K3 MAPK13 MAPKAPK2 METRNL MGAT1 MICALL1 MMP19 MMP9 MOB3C MSC MYO1E NEURL3 NFE2L2 NFKB1 NFKB2
NFKBIE NINJ1 NIPAL4 NPC2 OASL PDCD1LG2 PDGFB PERP PFKFB3 PI4K2B PIK3R5 PILRA PIM3 PLAUR PML PPARD PSAP PTGS2 PTPN1 PTX3 RAB7B RASL11A RELB RIPK1 RNASE1
RNF144B RNF19B RSAD2 S100A11 SBNO2 SDC4 SERPINB2 SERPINB8 SGMS2 SGPP2 SIGLEC1 SLAMF1 SLAMF7 SLC15A3 SLC2A6 SLC43A3 SNX9 SOCS1 SOCS3 SOD2 SPHK1 SPSB1 SQOR SRC STAB1
STX11 TICAM1 TJP2 TMBIM1 TMEM51 TNF TNFAIP2 TNFAIP8 TNFRSF1B TNFSF9 TNIP1 TNIP3 TOM1 TRAF1 TRIM25 TRIP10 TSLP TYMP USP12 WI2-1896O14.1 XXBAC-BPG116M5.17 ZC3H12A ZDHHC5 ZNFX1 ZNRF2
